peridermal cell
Danio rerio, Alliance of Genome Resources curated wild-type expression

Identifier: ZFA:0009041
Synonyms: peridermal cells
Parent terms: is a squamous epithelial cell
Aspect: zebrafish anatomy

Genes expressed here (6):
- yap1 (Yes1 associated transcriptional regulator): (Segmentation:20-25 somites, immunohistochemistry) PMID:35635436; (Gastrula:Bud, immunohistochemistry) PMID:35635436
- llgl2 (LLGL scribble cell polarity complex component 2): (Hatching:Long-pec, immunohistochemistry) PMID:25233349
- tjp1a (tight junction protein 1a): (Hatching:Long-pec, immunohistochemistry) PMID:25233349
- atp1b1a (ATPase Na+/K+ transporting subunit beta 1a): (Hatching:Long-pec, RNA in situ) PMID:27240166
- spint2 (serine peptidase inhibitor, Kunitz type, 2): (Pharyngula:Prim-5, RNA in situ) PMID:33826923
- wwtr1 (WW domain containing transcription regulator 1): (Gastrula:Bud, immunohistochemistry) PMID:35635436; (Segmentation:14-19 somites, immunohistochemistry) PMID:35635436
